# DNA damage sensor activity (GO:0140612)

Organism: Mus musculus
Source: miEAA, GO Annotations indirect mature

microRNAs (4):
mmu-miR-17-5p, mmu-miR-1192, mmu-miR-223-3p, mmu-miR-495-3p
